FG syndrome
Homo sapiens, Enrichr library Rare Diseases AutoRIF ARCHS4 Predictions

Set type: genes associated with a disease
Resource: https://amp.pharm.mssm.edu/geneshot/

Genes (200):
ABL1, ACAP3, ADD1, ADGRB2, ADGRL1, AFF4, AGAP1, AKT1, ANKRD52, AP2B1, AP3D1, APLP1, APP, ARF3, ARHGAP21, ARHGAP33, ARHGAP35, ARHGEF17, ATN1, ATP1A3, ATP9A, ATXN2L, ATXN7L3, B4GALNT4, BAG6,
BCL9, BCL9L, BRSK1, BTBD2, CACNA1H, CACNG4, CACNG7, CALM3, CARM1, CDC42BPB, CDK16, CELSR2, CELSR3, CHD3, CHD4, CHERP, CIC, CKAP5, CLIP3, CLSTN3, CSNK1E, CTIF, DAB2IP, DAG1, DBN1,
DCHS1, DCTN1, DDR1, DDX17, DLG4, DNAJB2, DPYSL3, DVL3, DYNC1H1, DYNLL2, EEF2, EIF4G1, EP400, EPB41L1, FAM131B, FAM168A, FAM168B, FAM171A2, FAM219A, FBXL19, GABBR1, GANAB, GDI1, GIT1, GNAS,
GNB1, GPR107, GSK3B, GTF2I, GTF2IP4, GTF3C1, HCFC1, HCN2, HECTD4, HNRNPA0, HNRNPUL1, HS6ST1, HUWE1, IGSF3, ILF3, INTS1, KCNQ2, KDM3B, KDM5C, KHSRP, KIF1A, KIF1B, KIF3C, KLC2, LARP1,
LLGL1, LMTK3, LSM14B, MAP4, MAPK8IP1, MAPK8IP3, MARCKSL1, MEGF8, MLLT1, MPRIP, MTA1, MTCL2, MTSS2, MYH10, NACC1, NCOR2, NEO1, NLGN2, NONO, NRXN2, NSD2, NUMA1, NYAP1, PACS2, PAFAH1B1,
PDZD4, PHF2, PI4KA, PIK3R2, PIP5K1C, PKD1, PLCG1, PLXNA1, PODXL2, POLR2A, PPFIA3, PRPF8, PRR12, PRR36, PRRC2A, PRRC2B, PTMS, PTOV1, PTPN23, PTPRS, RAI1, RERE, RTL6, SBF1, SCAF1,
SCRIB, SCRN1, SEC16A, SELENON, SEPTIN3, SGSM2, SIN3B, SKI, SLC22A17, SMARCA4, SMARCC2, SMARCD1, SNRNP200, SPTAN1, SPTBN2, SRCAP, SREBF2, SRRM2, STRN4, SYNGAP1, TAOK2, TBC1D16, TMEM132A, TMEM184B, TMEM63B,
TNPO2, TNRC18, TRIM28, TRIO, TRRAP, TSC2, TTYH3, UBA1, UBFD1, UBQLN4, ULK1, USP22, USP5, VANGL2, WNK1, YLPM1, YWHAG, ZBTB12, ZC3H7B, ZCCHC14, ZER1, ZMIZ1, ZMYM3, ZNF609, ZNF664
